TG(18:4(6Z,9Z,12Z,15Z)/22:4(7Z,10Z,13Z,16Z)/20:4(8Z,11Z,14Z,17Z))
Homo sapiens, Harmonizome dataset HMDB Metabolites of Enzymes

Link: http://www.hmdb.ca/metabolites/HMDB55484
Set type: metabolite
Association: protein-metabolite associations by manual literature curation
Measurement: association by literature curation

Genes (34):
APOA1 APOA4 APOA5 APOB APOC3 APOE CD36 CEL CES1 CETP CPT1A CPT1B CPT2 DGAT1 DGAT2 LIPA LIPC LIPE LIPF LIPG LPL MGLL MOGAT1 MOGAT2 MOGAT3
MTTP P4HB PLB1 PNLIP PNLIPRP1 PNLIPRP2 PNPLA3 PNPLA4 SLC27A1
